Gene group: Transcription and export complex 2
Species: Homo sapiens
Database: HGNC gene groups
Description: References: PMID:24291146, PMID:24896180.
Identifier: HGNC group 1276

Members (5):
- MCM3AP (minichromosome maintenance complex component 3 associated protein)
- PCID2 (PCI domain containing 2)
- SEM1 (SEM1 26S proteasome subunit)
- CETN2 (centrin 2)
- ENY2 (ENY2 transcription and export complex 2 subunit)
